Organism: Homo sapiens
Source: Gene Ontology annotations
Aspect: biological process
Evidence codes: IEA electronic annotation

Genes annotated directly: involved in, IEA (10):
PPFIA2, DLG1, DLG2, DLG3, DLG4, ARF6, CSMD2, PRICKLE1, SHANK1, TANC2

GO term: maintenance of postsynaptic density structure
A process which maintains the organization and the arrangement of proteins in the presynaptic density.
Identifier: GO:0099562
Parent terms: is a maintenance of postsynaptic specialization structure
